Organism: Rattus norvegicus
Source: Rat Genome Database disease ontology annotations
Further genes annotated only to more specific terms: 3052
Evidence codes: ISO sequence orthology

Genes annotated directly (2):
- Vim (vimentin): ISO from CTD PMID:15132766
- Tgfb1 (transforming growth factor, beta 1): ISO from CTD PMID:15132766

Disease: carcinosarcoma
A mixed cell type cancer that has material basis in carcinomatous (epithelial tissue) and sarcomatous (connective tissue) components.
Identifier: DOID:4236
Synonyms: carcinosarcomas
Parent terms: is a sarcoma; is a mixed cell type cancer
Child terms with annotated genes: uterine carcinosarcoma (3053)
